hsa-miR-144-3p
Homo sapiens, Harmonizome dataset MiRTarBase microRNA Targets

Link: http://mirtarbase.mbc.nctu.edu.tw/php/detail.php?mirtid=MIRT003058
Set type: microRNA
Association: target gene-microRNA associations from low-throughput or high-throughput microRNA targeting studies
Measurement: association by data aggregation

Genes (8):
FGA, FGB, FGG, MTOR, NFE2L2, NOTCH1, PLAG1, PTEN
